Organism: Homo sapiens
Source: ChEA3 tissue library, muscle
Content: genes co-expressed with the factor in samples of this tissue

Co-expressed genes (300):
NMUR1, RP11-382D8.5, FAM74A4, EIF3EP2, PCDHA9, CEACAM8, CRTAM, AL360294.1, ZNF90P1, RP1-217P22.2, CHRNB4, NLRP8, PABPC1P11, RP11-208P4.1, PRR23C, VDAC1P7, RP11-266I3.1, RP5-961K14.2, RP11-804M7.1, VDAC1P6, MDS2, LRRC37A5P, ZP2, SVOP, DNASE1L3,
BSND, VSIG1, FUT6, MTCO3P21, MYH16, RP11-310N16.1, ZNF729, NPM1P34, OTUD6A, CYP3A43, GSDMA, RP11-2I17.1, RPL23AP11, MEI1, RPS6P20, KLK11, CELA2A, C2CD4A, LDHAP5, RP11-557J10.3, SMIM22, RP11-185N2.1, CTD-2651B20.5, RPL7P59, SSX5,
AC068491.3, SLC6A11, RPL7P25, MCOLN2, FANCD2OS, TLR10, ATP5F1CP1, IGHVII-28-2, NBPF13P, ODAD2, NPM1P5, OLAH, AC012454.4, RP11-369K16.1, FAM186A, MATK, PAEP, RP11-754I20.3, TPM3P4, PLA2G2D, RP11-452J6.2, RPL6P12, OTOA, EIF4A2P2, RP11-539G18.1,
IMMTP1, RPL23AP30, FTH1P1, TTC22, RP11-616K22.1, SERBP1P1, RP11-182I10.1, CTD-2194F4.2, AC007016.3, CH17-184J24.1, RP11-54C4.2, PSMC1P7, HNRNPDLP2, ZNF724, EPHX4, RPL7AP25, RP11-309P22.1, RPS7P15, RP11-640N20.6, RP11-464I4.1, HMGB1P20, FTH1P3, RPL7P53, RPL7AP57, RPL7P18,
TPM3P8, NDUFB10P1, SDHDP1, CYCSP55, RPSAP32, GAPDHP15, CYCSP1, RP11-293F5.8, RP11-355O1.7, KARS1P1, GAPDHP41, HNRNPA1P34, TPM3P2, HNRNPA1P60, GAPDHP28, RP11-55K22.2, HNRNPA1P41, RPL7AP14, ACTBP12, ATP5F1AP1, RP11-295H24.3, CCT4P1, RP11-423E7.1, AC004158.1, KCNC2,
GTF2IP14, CHCHD2P2, ACTG1P16, RP3-469D22.1, FAUP1, EIF1P3, RP11-849H4.2, GAPDHP14, RPL23AP86, RP11-37J13.1, AGXT, GAPDHP23, RPS6P22, ACTG1P18, CYCSP34, RP1-101G11.2, RPL9P32, RP11-685B14.1, RASSF6, ACTG1P3, RP13-824C8.2, GAPDHP32, ACTBP14, HNRNPA1P67, RP4-597J3.1,
FGF22, RP11-382J24.2, LLNLF-187D8.1, CIBAR1P2, RPL23AP61, ST13P10, WDR17, PRDX1P1, RPS5P3, RPL5P11, ACTG1P24, ACTG1P19, RPSAP49, MYCBPAP, HMGB1P35, COX6CP16, AMD1P4, ST13P3, RPL9P25, DEPDC4, RP11-864G5.1, NPM1P50, UGT2B4, PRSS27, CTD-2290C23.1,
RPSAP15, FAM182B, RPL7P13, MOGAT3, HSD17B13, RPL29P25, AC009022.1, XRCC6P2, POTEE, ST13P6, EEF1GP4, TPT1P6, SLC52A3, CTD-2521M24.13, GAPDHP38, ADGRE4P, RP11-488L18.1, PLEKHA8P1, GAPDHP67, NPIPA2, ZNF563, BTF3P9, HSPE1P10, AICDA, LCTL,
CCDC198, RP11-144L1.8, MS4A10, RP3-417G15.1, DDX25, HAVCR1, CCDC38, FAAP24, RPS4XP17, SHISAL2A, RP11-262D11.2, AC009967.3, LIPC, ZNF726, KLK10, EEF1A1P42, RPL5P17, CFAP97D1, EEF1B2P6, AC156455.2, HNRNPA1P7, RGPD3, PSMC1P2, AARD, ZNF716,
AGBL4, PRAMEF19, RPL7P38, TPI1P2, RPL4P2, FNBP1P1, HSPA8P9, ECT2L, FBXW12, CCDC27, AC003080.4, ACKR2, DNAJC5B, HAMP, RP11-209A2.1, PMCHL1, LDHC, RP11-254B13.4, RP11-364B6.2, SYCE2, LPAL2, CCDC144CP, CASP16P, PIP5KL1, C2orf80,
RPL13P6, CEP76, HSP90AA2P, RP11-270M14.1, RPSAP69, MIOX, NEK5, GBP6, RP11-345J13.1, RPL7AP6, ANKRD30B, AC021016.7, UGT2B15, RPSAP18, RP11-435F13.2, CYP1A2, HNRNPA1P70, FTH1P4, XKR5, CCDC158, ZNF675, IL12RB1, LCN15, PCBP2P1, CATSPER2P1,
TMEM106A, TMEM52B, GPR26, DOC2A, TMEM191C, RP11-586D19.1, HSPA8P5, AP005901.1, LY9, DNAH9, CRX, RP11-294O2.1, AC017081.1, AC017081.3, RPS7P7, RPS7P4, TRMT10B, NANOG, VENTX, FAM227A, MPRIPP1, FTH1P23, CNR2, SH2D6, KCNAB3

Transcription factor: ZNF630 (zinc finger protein 630)
